Organism: Caenorhabditis elegans
Source: Alliance of Genome Resources disease annotations
Evidence codes: IEA electronic annotation

Associated genes (1):
- cho-1 (High-affinity choline transporter 1): implicated via orthology, IEA based on SLC5A7 (Hsa)

Disease: congenital myasthenic syndrome 20
A congenital myasthenic syndrome characterized by autosomal recessive inheritance of severe hypotonia associated with episodic apnea that has material basis in homozygous or compound heterozygous mutation in the SLC5A7 gene on chromosome 2q12.
Identifier: DOID:0110661
Synonyms: CMS20; congenital myasthenic syndrome 20 presynaptic
Parent terms: is a autosomal recessive disease; is a congenital myasthenic syndrome
